# URI1 (URI1 prefoldin like chaperone)

Organism: Homo sapiens
Source: RegNetwork

Targets (1):
- AR (androgen receptor)
